Organism: Homo sapiens
Source: DSigDB
Evidence: approved drug, PubChem bioassay activity

Targets (17):
- AR (androgen receptor): Potency 13.4481 uM; Potency 21.1317 uM
- ATXN2 (ataxin 2): Potency 35.4813 uM
- CHRM1 (cholinergic receptor muscarinic 1): IC50 0.145 uM
- CHRM2 (cholinergic receptor muscarinic 2): IC50 0.532 uM
- CHRM3 (cholinergic receptor muscarinic 3): IC50 0.179 uM
- CHRM4 (cholinergic receptor muscarinic 4): IC50 0.244 uM
- CHRM5 (cholinergic receptor muscarinic 5): IC50 0.123 uM
- CYP2D6 (cytochrome P450 family 2 subfamily D member 6 (gene/pseudogene)): IC50 1.0 uM
- KCNH2 (potassium voltage-gated channel subfamily H member 2): IC50 10.4293 uM
- MTOR (mechanistic target of rapamycin kinase): Potency 2.9309 uM
- P2RX4 (purinergic receptor P2X 4): IC50 1.87 uM; IC50 4.68 uM
- SIGMAR1 (sigma receptor chaperone 1): IC50 5.366 uM
- SLC6A2 (solute carrier family 6 member 2): IC50 0.086 uM; Ki 0.09 uM; IC50 0.1 uM
- SLC6A3 (solute carrier family 6 member 3): Ki 0.4 uM; IC50 0.672 uM
- SLC6A4 (solute carrier family 6 member 4): Ki 4e-05 uM; IC50 8e-05 uM; Ki 9e-05 uM; IC50 0.0002 uM
- TACR1 (tachykinin receptor 1): IC50 0.9 uM
- TDP1 (tyrosyl-DNA phosphodiesterase 1): Potency 9.4411 uM; Potency 16.7889 uM

Compound: paroxetine
